Organism: Mus musculus
Source: Gene Ontology annotations
Aspect: biological process
Evidence codes: IGI genetic interaction; IMP mutant phenotype

Genes annotated directly (3):
- Aldh1a1 (aldehyde dehydrogenase family 1, subfamily A1): acts upstream of or within, IGI with Aldh1a3 PMID:16611695
- Aldh1a3 (aldehyde dehydrogenase family 1, subfamily A3): acts upstream of or within, IGI with Aldh1a1 PMID:16611695
- Pax2 (paired box 2): involved in, IMP PMID:8951055

Further genes annotated to more specific terms (4):
Sox11, Arid1a, Phactr4, Tfap2a

GO term: optic cup morphogenesis involved in camera-type eye development
The invagination of the optic vesicle to form two-walled indentations, the optic cups, that will go on to form the retina. This process begins with the optic vesicle becoming a two-walled structure and its subsequent shape changes. It does not include the fate commitment of cells to become the pigmented retina and the neural retina. An example of this process is found in Mus musculus.
Identifier: GO:0002072
Synonyms: optic cup morphogenesis involved in camera-style eye development
Parent terms: is a morphogenesis of embryonic epithelium; part of embryonic camera-type eye formation
Child terms with annotated genes: optic cup formation involved in camera-type eye development (1); optic cup structural organization (1); closure of optic fissure (2)
